synaptic ribbon
Gallus gallus, Gene Ontology annotations

A non-membrane bound, electron dense structure associated that extends perpendicular to the presynaptic membrane in ribbon synapses. The ribbon's surface is studded with small particles to which synaptic vesicles tether via fine filaments. The tethered vesicles function as a pool, several fold greater than the docked pool available for fast release, which supports sustained release of vesicles. Synaptic ribbons may be plate like or spherical.

Identifier: GO:0098681
Parent terms: is a intracellular membraneless organelle
Aspect: cellular component
Evidence codes: IEA electronic annotation

Genes annotated directly (2):
- RBP2 (retinol binding protein 2): is active in, IEA
- CACNA1D (calcium voltage-gated channel subunit alpha1 D): is active in, IEA
